# regulation of epithelial cell proliferation involved in lung morphogenesis

Organism: Homo sapiens
Source: miEAA, miRPathDB GO Biological process mature

microRNAs (2):
- hsa-miR-1-3p
- hsa-miR-199a-5p
